# voltage-gated monoatomic cation channel activity

Organism: Arabidopsis thaliana
Source: Gene Ontology annotations
Aspect: molecular function
Evidence codes: IEA electronic annotation; ISS sequence or structural similarity

Enables the transmembrane transfer of a cation by a voltage-gated channel. A cation is a positively charged ion. A voltage-gated channel is a channel whose open state is dependent on the voltage across the membrane in which it is embedded.

Genes annotated directly (2):
- AT1G45170 (outer envelope pore 24B-like protein): enables, IEA; ISS
- AT5G42960 (outer envelope pore 24B-like protein): enables, IEA; ISS

Further genes annotated to more specific terms (25):
AT1G10800 CNGC1 CNGC14 CNGC15 CNGC17 CNGC6 CNGC7 CNGC9 DND1 GORK KAT1 KAT2 KAT3 KCO1 KCO2 KCO3 KCO5 KCO6 KT1 KT2/3 KT5 SKOR SPIK TPC1 TPK4

Identifier: GO:0022843
Parent terms: is a voltage-gated monoatomic ion channel activity; is a monoatomic cation channel activity
Child terms with annotated genes: voltage-gated calcium channel activity (1); voltage-gated potassium channel activity (23); voltage-gated proton channel activity (1)
